Human adenovirus 7 100K
Homo sapiens, Enrichr library Virus-Host PPI P-HIPSTer 2020

Set type: human proteins that interact, or are predicted to interact, with a virus or viral protein
Resource: http://phipster.org/

Genes (130):
- PABPC1L2A (poly(A) binding protein cytoplasmic 1 like 2A)
- TRA2A (transformer 2 alpha homolog)
- DAZ2 (deleted in azoospermia 2)
- ATM (ATM serine/threonine kinase)
- SLIRP (SRA stem-loop interacting RNA binding protein)
- APP (amyloid beta precursor protein)
- SF3B4 (splicing factor 3b subunit 4)
- SRSF6 (serine and arginine rich splicing factor 6)
- CIRBP (cold inducible RNA binding protein)
- CD8A (CD8 subunit alpha)
- NUDT21 (nudix hydrolase 21)
- RBM20 (RNA binding motif protein 20)
- GRB2 (growth factor receptor bound protein 2)
- CPEB2 (cytoplasmic polyadenylation element binding protein 2)
- SCAF8 (SR-related CTD associated factor 8)
- HNRNPA1 (heterogeneous nuclear ribonucleoprotein A1)
- PABPC5 (poly(A) binding protein cytoplasmic 5)
- ALKBH8 (alkB homolog 8, tRNA methyltransferase)
- YWHAQ (tyrosine 3-monooxygenase/tryptophan 5-monooxygenase activation protein theta)
- HNRNPR (heterogeneous nuclear ribonucleoprotein R)
- HNRNPL (heterogeneous nuclear ribonucleoprotein L)
- TRIM28 (tripartite motif containing 28)
- RBM44 (RNA binding motif protein 44)
- CSNK2A1 (casein kinase 2 alpha 1)
- RBM25 (RNA binding motif protein 25)
- RBM28 (RNA binding motif protein 28)
- YWHAG (tyrosine 3-monooxygenase/tryptophan 5-monooxygenase activation protein gamma)
- RAVER1 (ribonucleoprotein, PTB binding 1)
- SRSF3 (serine and arginine rich splicing factor 3)
- NOL8 (nucleolar protein 8)
- ZNF840P (zinc finger protein 840, pseudogene)
- CELF1 (CUGBP Elav-like family member 1)
- TP53 (tumor protein p53)
- PTBP3 (polypyrimidine tract binding protein 3)
- HNRNPH2 (heterogeneous nuclear ribonucleoprotein H2)
- HNRNPA2B1 (heterogeneous nuclear ribonucleoprotein A2/B1)
- EWSR1 (EWS RNA binding protein 1)
- RALY (RALY heterogeneous nuclear ribonucleoprotein)
- NIFK (nucleolar protein interacting with the FHA domain of MKI67)
- VARS1 (valyl-tRNA synthetase 1)
- SRSF9 (serine and arginine rich splicing factor 9)
- IFI35 (interferon induced protein 35)
- ELAVL1 (ELAV like RNA binding protein 1)
- PABPC4L (poly(A) binding protein cytoplasmic 4 like)
- SREK1 (splicing regulatory glutamic acid and lysine rich protein 1)
- SF3B6 (splicing factor 3b subunit 6)
- TRIB3 (tribbles pseudokinase 3)
- HNRNPC (heterogeneous nuclear ribonucleoprotein C)
- HNRNPF (heterogeneous nuclear ribonucleoprotein F)
- RBM8A (RNA binding motif protein 8A)
- RBM11 (RNA binding motif protein 11)
- TUBB (tubulin beta class I)
- ELAVL2 (ELAV like RNA binding protein 2)
- SRC (SRC proto-oncogene, non-receptor tyrosine kinase)
- FUS (FUS DNA/RNA binding protein)
- RCAN3 (regulator of calcineurin 3)
- ESR1 (estrogen receptor 1)
- MAGOHB (mago homolog B, exon junction complex subunit)
- CELF5 (CUGBP Elav-like family member 5)
- PPIL4 (peptidylprolyl isomerase like 4)
- SLTM (SAFB like transcription modulator)
- RBM19 (RNA binding motif protein 19)
- RBM39 (RNA binding motif protein 39)
- NMI (N-myc and STAT interactor)
- PFAS (phosphoribosylformylglycinamidine synthase)
- RBMY1D (RNA binding motif protein Y-linked family 1 member D)
- RBPMS2 (RNA binding protein, mRNA processing factor 2)
- HNRNPM (heterogeneous nuclear ribonucleoprotein M)
- PTBP1 (polypyrimidine tract binding protein 1)
- RBMY1E (RNA binding motif protein Y-linked family 1 member E)
- YWHAB (tyrosine 3-monooxygenase/tryptophan 5-monooxygenase activation protein beta)
- MAGOH (mago homolog, exon junction complex subunit)
- DND1 (DND microRNA-mediated repression inhibitor 1)
- PUF60 (poly(U) binding splicing factor 60)
- NCBP1 (nuclear cap binding protein subunit 1)
- FN1 (fibronectin 1)
- GAR1 (GAR1 ribonucleoprotein)
- RBMY1A1 (RNA binding motif protein Y-linked family 1 member A1)
- RBM14 (RNA binding motif protein 14)
- CSTF2T (cleavage stimulation factor subunit 2 tau variant)
- RBMS3 (RNA binding motif single stranded interacting protein 3)
- RBM27 (RNA binding motif protein 27)
- RBM18 (RNA binding motif protein 18)
- CELF6 (CUGBP Elav-like family member 6)
- PABPC1 (poly(A) binding protein cytoplasmic 1)
- ELAVL4 (ELAV like RNA binding protein 4)
- RBM38 (RNA binding motif protein 38)
- UBC (ubiquitin C)
- SRSF4 (serine and arginine rich splicing factor 4)
- STAT1 (signal transducer and activator of transcription 1)
- SRSF12 (serine and arginine rich splicing factor 12)
- CPEB4 (cytoplasmic polyadenylation element binding protein 4)
- RBM42 (RNA binding motif protein 42)
- GSK3B (glycogen synthase kinase 3 beta)
- EIF4A3 (eukaryotic translation initiation factor 4A3)
- RBMS1 (RNA binding motif single stranded interacting protein 1)
- GRSF1 (G-rich RNA sequence binding factor 1)
- RNPS1 (RNA binding protein with serine rich domain 1)
- TRNAU1AP (tRNA selenocysteine 1 associated protein 1)
- YWHAE (tyrosine 3-monooxygenase/tryptophan 5-monooxygenase activation protein epsilon)
- CUL1 (cullin 1)
- LEMD3 (LEM domain containing 3)
- RBM34 (RNA binding motif protein 34)
- YWHAH (tyrosine 3-monooxygenase/tryptophan 5-monooxygenase activation protein eta)
- NPM1 (nucleophosmin 1)
- CDK2 (cyclin dependent kinase 2)
- RBM4 (RNA binding motif protein 4)
- U2AF2 (U2 small nuclear RNA auxiliary factor 2)
- SFN (stratifin)
- ALYREF (Aly/REF export factor)
- DAZ4 (deleted in azoospermia 4)
- BRCA1 (BRCA1 DNA repair associated)
- NONO (non-POU domain containing octamer binding)
- NUCLEOLIN (nucleolin multifunctional protein)
- CPSF6 (cleavage and polyadenylation specific factor 6)
- HNRNPA3 (heterogeneous nuclear ribonucleoprotein A3)
- PTBP2 (polypyrimidine tract binding protein 2)
- HNRNPDL (heterogeneous nuclear ribonucleoprotein D like)
- RBMY1B (RNA binding motif protein Y-linked family 1 member B)
- SRSF1 (serine and arginine rich splicing factor 1)
- HNRNPH1 (heterogeneous nuclear ribonucleoprotein H1)
- SYNCRIP (synaptotagmin binding cytoplasmic RNA interacting protein)
- HNRNPA0 (heterogeneous nuclear ribonucleoprotein A0)
- HSP90AA1 (heat shock protein 90 alpha family class A member 1)
- YWHAZ (tyrosine 3-monooxygenase/tryptophan 5-monooxygenase activation protein zeta)
- RBM45 (RNA binding motif protein 45)
- SFPQ (splicing factor proline and glutamine rich)
- STAT3 (signal transducer and activator of transcription 3)
- SRSF5 (serine and arginine rich splicing factor 5)
- DAZ3 (deleted in azoospermia 3)
